Set: autophagosome maturation
Species: Homo sapiens
Database: Harmonizome dataset GO Biological Process Annotations 2025
Link: http://amigo.geneontology.org/amigo/term/GO:0097352
Set type: biological process
Association: gene-biological process associations from curated gene annotations
Measurement: association by literature curation

Genes (52):
AFG2B, ATG12, ATG14, ATP2A2, BECN1, CALM1, CHMP1A, CHMP1B, CHMP2A, CHMP2B, CHMP4B, CHMP4C, CHMP5, CHMP6, CHMP7, CLN3, EPG5, GABARAP, GABARAPL1, GABARAPL2, IRGM, LAMP2, LIX1, LIX1L, MAP1LC3A,
MAP1LC3B, MAP1LC3B2, MAP1LC3C, MFSD8, PIK3C3, PIK3R4, RNF103-CHMP3, RUBCNL, SNAP29, SNX14, STX17, TECPR1, TSG101, UBQLN1, UVRAG, VAMP7, VAMP8, VCP, VIPAS39, VMP1, VPS16, VPS33A, VPS33B, VPS4A, VPS4B,
VTI1B, WIPI2
